Organism: Homo sapiens
Source: miEAA, GO Annotations indirect mature

microRNAs (167):
hsa-miR-548j-5p, hsa-miR-5584-5p, hsa-miR-548aq-5p, hsa-miR-3165, hsa-miR-632, hsa-miR-1231, hsa-miR-5684, hsa-miR-3680-5p, hsa-miR-6818-3p, hsa-miR-5047, hsa-miR-124-3p, hsa-miR-548i, hsa-miR-548ay-5p, hsa-miR-6757-3p, hsa-miR-6756-5p, hsa-miR-17-5p, hsa-miR-6827-5p, hsa-miR-6845-3p, hsa-miR-6750-5p, hsa-miR-548d-5p, hsa-miR-6782-5p, hsa-miR-4300, hsa-miR-654-5p, hsa-miR-199b-3p, hsa-miR-6731-3p,
hsa-miR-6741-5p, hsa-miR-936, hsa-miR-541-3p, hsa-miR-548am-5p, hsa-miR-505-3p, hsa-miR-222-5p, hsa-miR-195-5p, hsa-miR-626, hsa-miR-548ae-5p, hsa-miR-4492, hsa-miR-10b-3p, hsa-miR-1262, hsa-miR-199a-3p, hsa-miR-193b-3p, hsa-miR-519d-3p, hsa-miR-6722-3p, hsa-miR-9500, hsa-miR-1587, hsa-miR-6820-5p, hsa-miR-1293, hsa-miR-6769a-3p, hsa-miR-548b-5p, hsa-miR-1306-5p, hsa-miR-141-5p, hsa-miR-4720-5p,
hsa-miR-6090, hsa-miR-4536-5p, hsa-miR-16-5p, hsa-miR-8064, hsa-miR-6822-5p, hsa-miR-106b-5p, hsa-miR-3620-5p, hsa-miR-548ar-5p, hsa-miR-15b-5p, hsa-miR-548w, hsa-miR-6895-3p, hsa-miR-34a-5p, hsa-miR-4756-3p, hsa-miR-495-5p, hsa-miR-4799-3p, hsa-miR-323a-5p, hsa-miR-483-3p, hsa-miR-142-5p, hsa-miR-6766-5p, hsa-miR-21-5p, hsa-miR-7847-3p, hsa-miR-4701-3p, hsa-miR-876-3p, hsa-miR-4675, hsa-miR-548au-5p,
hsa-miR-4468, hsa-miR-5588-5p, hsa-miR-4259, hsa-miR-5001-5p, hsa-miR-5591-5p, hsa-miR-4656, hsa-miR-6736-5p, hsa-miR-4460, hsa-miR-548bb-5p, hsa-miR-6726-5p, hsa-miR-4789-3p, hsa-miR-6868-5p, hsa-miR-6783-5p, hsa-miR-593-3p, hsa-miR-548a-5p, hsa-miR-3943, hsa-miR-6777-3p, hsa-miR-1229-3p, hsa-miR-8054, hsa-miR-548ax, hsa-miR-548ab, hsa-miR-548ak, hsa-miR-6745, hsa-miR-3689d, hsa-miR-548as-5p,
hsa-miR-615-3p, hsa-miR-4509, hsa-miR-548c-5p, hsa-miR-548h-5p, hsa-miR-762, hsa-miR-30a-3p, hsa-miR-548l, hsa-miR-6792-5p, hsa-miR-4660, hsa-miR-1207-5p, hsa-miR-4708-5p, hsa-miR-4498, hsa-miR-8485, hsa-miR-93-5p, hsa-miR-15a-5p, hsa-miR-20b-5p, hsa-miR-3128, hsa-miR-324-5p, hsa-miR-4323, hsa-miR-1251-5p, hsa-miR-548k, hsa-miR-20a-5p, hsa-miR-548av-5p, hsa-miR-30d-3p, hsa-miR-4483,
hsa-miR-1253, hsa-miR-548o-5p, hsa-miR-3129-5p, hsa-miR-4286, hsa-miR-30e-3p, hsa-miR-1233-5p, hsa-miR-6829-5p, hsa-miR-6876-3p, hsa-miR-6851-5p, hsa-miR-483-5p, hsa-miR-203b-5p, hsa-miR-6081, hsa-miR-2355-5p, hsa-miR-920, hsa-miR-1287-3p, hsa-miR-625-3p, hsa-miR-548ad-5p, hsa-miR-559, hsa-miR-3196, hsa-miR-1245a, hsa-miR-548y, hsa-miR-4651, hsa-miR-5590-3p, hsa-miR-4288, hsa-miR-6880-5p,
hsa-miR-363-5p, hsa-miR-548ap-5p, hsa-miR-8071, hsa-miR-106a-5p, hsa-miR-1909-3p, hsa-miR-4744, hsa-miR-548ao-5p, hsa-miR-6718-5p, hsa-miR-4763-3p, hsa-miR-6778-5p, hsa-miR-192-5p, hsa-miR-608, hsa-miR-1301-3p, hsa-miR-4741, hsa-miR-7156-3p, hsa-miR-3613-3p, hsa-miR-140-5p

microRNA set: regulation of interleukin-6 production (GO:0032675)
